Structure: nose (part 1 of 3)
Species: Mus musculus
Database: Alliance of Genome Resources curated wild-type expression
Identifier: EMAPA:16542
Parent terms: is a sensory organ; part of head; part of olfactory system
Child terms with annotated genes: olfactory placode (183); nasal process (395); nasal pit (3199); nasal cavity (3287); nasal septum (398); vomeronasal organ (472); nasopharynx (51); naris (474); nasal capsule (78); nasal meatus (4); nasal mesenchyme (213); nasal epithelium (3298); olfactory migratory mass (13); nasal cartilage (51)
Aspect: anatomical structure
Further genes annotated only to more specific terms: 2676

Genes expressed here (1348):
- 9130024F11Rik: (TS22, RNA in situ) PMID:14681479
- Aadac: (TS22, RNA in situ) PMID:14681479
- Aass: (TS22, RNA in situ) PMID:14681479
- Abat (4-aminobutyrate aminotransferase): (TS22, RNA in situ) PMID:14681479
- Abca7: (TS22, RNA in situ) PMID:14681479
- Abcc1: (TS22, RNA in situ) PMID:14681479
- Abcc4: (TS22, RNA in situ) PMID:14681479
- Abcc9: (TS22, RNA in situ) PMID:14681479
- Abcd2: (TS22, RNA in situ) PMID:14681479
- Abcf2 (ATP-binding cassette, sub-family F member 2): (TS22, RNA in situ) PMID:14681479
- Abcg1: (TS15, RNA in situ) PMID:12466855; (TS22, RNA in situ) PMID:14681479
- Abi3bp: (TS28, RT-PCR) PMID:19302145; (TS28, immunohistochemistry) PMID:19302145
- Abracl: (TS22, RNA in situ) PMID:14681479
- Acaa2: (TS22, RNA in situ) PMID:14681479
- Acaca: (TS22, RNA in situ) PMID:14681479
- Acad8: (TS22, RNA in situ) PMID:14681479
- Acad9: (TS22, RNA in situ) PMID:14681479
- Acadl: (TS22, RNA in situ) PMID:14681479
- Acadm: (TS22, RNA in situ) PMID:14681479
- Acadsb: (TS22, RNA in situ) PMID:14681479
- Acat2: (TS22, RNA in situ) PMID:14681479
- Ache: (TS22, RNA in situ) PMID:14681479
- Acly: (TS22, RNA in situ) PMID:14681479
- Aco1: (TS22, RNA in situ) PMID:14681479
- Aco2: (TS22, RNA in situ) PMID:14681479
- Acot1: (TS22, RNA in situ) PMID:14681479
- Acot2: (TS22, RNA in situ) PMID:14681479
- Acox1: (TS22, RNA in situ) PMID:14681479
- Acsl1: (TS22, RNA in situ) PMID:14681479
- Acsl3: (TS22, RNA in situ) PMID:14681479
- Acsl4: (TS22, RNA in situ) PMID:14681479
- Acsl5: (TS22, RNA in situ) PMID:14681479
- Acsl6: (TS22, RNA in situ) PMID:14681479
- Acsm4: (TS22, RNA in situ) PMID:14681479
- Acss1: (TS22, RNA in situ) PMID:14681479
- Acss2: (TS22, RNA in situ) PMID:14681479
- Acss3: (TS22, RNA in situ) PMID:14681479
- Actc1: (TS22, RNA in situ) PMID:14681479
- Actr10: (TS22, RNA in situ) PMID:14681479
- Acvr1: (TS18, immunohistochemistry) PMID:10704880
- Ada: (TS22, RNA in situ) PMID:14681479
- Adam8: (TS22, RNA in situ) PMID:15580619
- Adar: (TS22, RNA in situ) PMID:14681479
- Adcy1 (adenylate cyclase 1): (TS22, RNA in situ) PMID:14681479
- Adcy2 (adenylate cyclase 2): (TS22, RNA in situ) PMID:14681479
- Adcy3 (adenylate cyclase 3): (TS22, RNA in situ) PMID:14681479
- Adcy7: (TS22, RNA in situ) PMID:14681479
- Adgra2: (TS19, knock-in reporter) PMID:21282641
- Adh1 (alcohol dehydrogenase 1 (class I)): (TS22, RNA in situ) PMID:14681479
- Adh7: (TS22, RNA in situ) PMID:14681479
- Adhfe1: (TS22, RNA in situ) PMID:14681479
- Adi1: (TS22, RNA in situ) PMID:14681479
- Adk: (TS22, RNA in situ) PMID:14681479
- Adsl: (TS22, RNA in situ) PMID:14681479
- Adss2: (TS22, RNA in situ) PMID:14681479
- Aff3: (TS22, RNA in situ) PMID:14681479
- Aff4: (TS22, RNA in situ) PMID:14681479
- Agl: (TS22, RNA in situ) PMID:14681479
- Agpat3: (TS22, RNA in situ) PMID:14681479
- Agpat5: (TS22, RNA in situ) PMID:14681479
- Agps: (TS22, RNA in situ) PMID:14681479
- Ahcy: (TS22, RNA in situ) PMID:14681479
- Ahcyl1: (TS22, RNA in situ) PMID:14681479
- Ahcyl2: (TS22, RNA in situ) PMID:14681479
- Aire: (TS22, RNA in situ) PMID:14681479
- Ak1: (TS22, RNA in situ) PMID:14681479
- Ak2: (TS22, RNA in situ) PMID:14681479
- Ak3: (TS22, RNA in situ) PMID:14681479
- Ak4: (TS22, RNA in situ) PMID:14681479
- Akap8: (TS22, RNA in situ) PMID:14681479
- Akna: (TS22, RNA in situ) PMID:14681479
- Akr1a1: (TS22, RNA in situ) PMID:14681479
- Akr1b1: (TS22, RNA in situ) PMID:14681479
- Alcam: (TS22, RNA in situ) PMID:12799069; (TS25, RNA in situ) PMID:12799069
- Aldh18a1: (TS22, RNA in situ) PMID:14681479
- Aldh1a1: (TS28, RNA in situ) PMID:11744377; (TS22, RNA in situ) PMID:14681479; 1 more
- Aldh1a2: (TS22, RNA in situ) PMID:14681479; (TS28, RNA in situ) PMID:11744377; 1 more
- Aldh1a3: (TS19, RNA in situ) PMID:10906479; (TS28, RNA in situ) PMID:11744377; 3 more
- Aldh1l1 (aldehyde dehydrogenase 1 family, member L1): (TS22, RNA in situ) PMID:14681479
- Aldh2: (TS22, RNA in situ) PMID:14681479
- Aldh3a2: (TS22, RNA in situ) PMID:14681479
- Aldh4a1 (aldehyde dehydrogenase 4 family, member A1): (TS22, RNA in situ) PMID:14681479
- Aldh7a1: (TS22, RNA in situ) PMID:14681479
- Aldoa: (TS22, RNA in situ) PMID:14681479
- Aldoc: (TS22, RNA in situ) PMID:14681479
- Alg10: (TS22, RNA in situ) PMID:14681479
- Alk: (TS21, RNA in situ) PMID:16458083; (TS22, immunohistochemistry) PMID:16458083
- Alox15: (TS22, RNA in situ) PMID:14681479
- Amd1: (TS22, RNA in situ) PMID:14681479
- Amd2: (TS22, RNA in situ) PMID:14681479
- Amer1 (APC membrane recruitment 1): (TS26, RNA in situ) PMID:20503382
- Amer2: (TS26, RNA in situ) PMID:20503382
- Amhr2: (TS20, immunohistochemistry) PMID:26753790
- Ano1: (TS19, RNA in situ) PMID:19059364; (TS22, RNA in situ) PMID:14681479
- Ano6: (TS26, RNA in situ) PMID:19059364; (TS28, RNA in situ) PMID:19059364
- Anp32a: (TS22, RNA in situ) PMID:14681479
- Anpep: (TS22, RNA in situ) PMID:14681479
- Anxa11: (TS22, RNA in situ) PMID:14681479
- Aox2: (TS22, RNA in situ) PMID:14681479
- Ap2b1: (TS22, RNA in situ) PMID:14681479
- Ap2m1: (TS22, RNA in situ) PMID:14681479
- Apba2: (TS22, RNA in situ) PMID:14681479
- Apbb1 (amyloid beta precursor protein binding family B member 1): (TS22, RNA in situ) PMID:14681479
- Apobec3: (TS22, RNA in situ) PMID:14681479
- Apoe: (TS22, RNA in situ) PMID:14681479
- App: (TS22, RNA in situ) PMID:14681479
- Arf3: (TS22, RNA in situ) PMID:14681479
- Arf4: (TS23, RNA in situ) PMID:21267068
- Arg1: (TS21, RNA in situ) PMID:12049781; (TS22, RNA in situ) PMID:14681479; 1 more
- Arg2: (TS22, RNA in situ) PMID:14681479
- Arhgap11a: (TS22, RNA in situ) PMID:14681479
- Arhgap5: (TS22, RNA in situ) PMID:14681479
- Arid1a (AT-rich interaction domain 1A): (TS22, RNA in situ) PMID:14681479
- Arid1b: (TS22, RNA in situ) PMID:14681479
- Art4: (TS22, RNA in situ) PMID:14681479
- Art5: (TS22, RNA in situ) PMID:14681479
- Asb4: (TS22, RNA in situ) PMID:14681479
- Ascl1: (TS22, RNA in situ) PMID:14681479
- Ascl2: (TS22, RNA in situ) PMID:14681479
- Asl: (TS22, RNA in situ) PMID:14681479
- Aspa (aspartoacylase): (TS22, RNA in situ) PMID:14681479
- Atf5: (TS22, RNA in situ) PMID:14681479
- Atic: (TS22, RNA in situ) PMID:14681479
- Atm: (TS22, RNA in situ) PMID:14681479
- Atp13a5: (TS22, RNA in situ) PMID:14681479
- Atp1a1: (TS22, RNA in situ) PMID:14681479
- Atp1a2: (TS22, RNA in situ) PMID:14681479
- Atp1b1: (TS22, RNA in situ) PMID:14681479
- Atp1b3: (TS22, RNA in situ) PMID:14681479
- Atp2b3: (TS22, RNA in situ) PMID:14681479
- Atp5f1a: (TS22, RNA in situ) PMID:14681479
- Atp5mc3: (TS22, RNA in situ) PMID:14681479
- Atp5pb: (TS22, RNA in situ) PMID:14681479
- Atp5pd: (TS22, RNA in situ) PMID:14681479
- Atp5pf: (TS22, RNA in situ) PMID:14681479
- Atp6v0a1: (TS22, RNA in situ) PMID:14681479
- Atp6v0a4: (TS22, RNA in situ) PMID:14681479
- Atp6v0b: (TS22, RNA in situ) PMID:14681479
- Atp6v0c: (TS22, RNA in situ) PMID:14681479
- Atp6v0d1: (TS22, RNA in situ) PMID:14681479
- Atp6v0e: (TS22, RNA in situ) PMID:14681479
- Atp6v1a: (TS22, RNA in situ) PMID:14681479
- Atp6v1b1: (TS22, RNA in situ) PMID:14681479; (TS23, RNA in situ) PMID:21267068
- Atp6v1b2: (TS22, RNA in situ) PMID:14681479
- Atp6v1c1: (TS22, RNA in situ) PMID:14681479
- Atp6v1c2: (TS22, RNA in situ) PMID:14681479
- Atp6v1d: (TS22, RNA in situ) PMID:14681479
- Atp6v1e1: (TS22, RNA in situ) PMID:14681479
- Atp6v1g1: (TS22, RNA in situ) PMID:14681479
- Atp6v1h: (TS22, RNA in situ) PMID:14681479
- Atp7b: (TS22, RNA in situ) PMID:14681479
- Atp8a1: (TS22, RNA in situ) PMID:14681479
- Atrx: (TS22, RNA in situ) PMID:14681479; (TS20, RNA in situ) PMID:21672208; 2 more
- Aurkaip1: (TS22, RNA in situ) PMID:14681479
- Aurkb: (TS22, RNA in situ) PMID:14681479
- Auts2 (autism susceptibility candidate 2): (TS22, RNA in situ) PMID:14681479
- B3gat2: (TS22, RNA in situ) PMID:14681479
- B3gnt2: (TS22, RNA in situ) PMID:14681479
- B3gnt7: (TS22, RNA in situ) PMID:14681479
- Bace2: (TS22, RNA in situ) PMID:14681479
- Bach1: (TS22, RNA in situ) PMID:14681479
- Barx1: (TS21, RNA in situ) PMID:7669690
- Bcan: (TS22, RNA in situ) PMID:14681479
- Bcat1: (TS22, RNA in situ) PMID:14681479
- Bcat2: (TS22, RNA in situ) PMID:14681479
- Bckdhb: (TS22, RNA in situ) PMID:14681479
- Bcl11b: (TS24, immunohistochemistry) PMID:25511173
- Bcs1l: (TS27, immunohistochemistry) PMID:17049929
- Bdh1 (3-hydroxybutyrate dehydrogenase, type 1): (TS22, RNA in situ) PMID:14681479
- Bdnf: (TS22, RNA in situ) PMID:14681479
- Bicral: (TS22, RNA in situ) PMID:14681479
- Birc5: (TS22, RNA in situ) PMID:14681479
- Blvrb: (TS22, RNA in situ) PMID:14681479
- Bmi1: (TS22, RNA in situ) PMID:14681479
- Bmp2: (TS21, RNA in situ) PMID:18572160
- Bmp4: (TS17, RNA in situ) PMID:19393343
- Bmp5: (TS24, RNA in situ) PMID:7958439
- Bmpr1a: (TS22, RNA in situ) PMID:14681479
- Bnip3l: (TS22, RNA in situ) PMID:14681479
- Boc (BOC cell adhesion associated, oncogene regulated): (TS23, RNA in situ) PMID:11891987; (TS25, RNA in situ) PMID:11891987; 1 more
- Brpf1: (TS25, knock-in reporter) PMID:24646517
- Brwd1 (bromodomain and WD repeat domain containing 1): (TS22, RNA in situ) PMID:14681479
- Btf3: (TS22, RNA in situ) PMID:14681479
- Btf3l4: (TS22, RNA in situ) PMID:14681479
- Btg3: (TS22, RNA in situ) PMID:14681479
- Bub1: (TS22, RNA in situ) PMID:14681479
- Bub1b: (TS22, RNA in situ) PMID:14681479
- C1galt1: (TS22, RNA in situ) PMID:14681479
- Ca12: (TS22, RNA in situ) PMID:14681479
- Cacna1h: (TS23, RNA in situ) PMID:12060068; (TS20, RNA in situ) PMID:12060068
- Cad: (TS22, RNA in situ) PMID:14681479
- Calb1: (TS22, RNA in situ) PMID:14681479
- Calb2: (TS22, RNA in situ) PMID:14681479
- Calcb: (TS22, RNA in situ) PMID:14681479
- Calm1: (TS22, RNA in situ) PMID:14681479
- Calm2: (TS22, RNA in situ) PMID:14681479
- Calm3: (TS22, RNA in situ) PMID:14681479
- Camk2g: (TS22, RNA in situ) PMID:14681479
- Carns1: (TS22, RNA in situ) PMID:14681479
- Cars1: (TS22, RNA in situ) PMID:14681479
- Cask: (TS22, RNA in situ) PMID:14681479
- Casz1: (TS20, knock-in reporter) PMID:25190801
- Cat: (TS22, RNA in situ) PMID:14681479
- Cbfa2t2: (TS22, RNA in situ) PMID:14681479
- Cbfb (core binding factor beta): (TS22, RNA in situ) PMID:14681479
- Cbr1: (TS22, RNA in situ) PMID:14681479
- Cbr2: (TS22, RNA in situ) PMID:14681479
- Cbx1: (TS22, RNA in situ) PMID:14681479
- Cbx5: (TS22, RNA in situ) PMID:14681479
- Ccn1: (TS22, RNA in situ) PMID:14681479
- Ccn3: (TS22, RNA in situ) PMID:14681479
- Ccna2 (cyclin A2): (TS22, RNA in situ) PMID:14681479
- Ccnl2: (TS22, RNA in situ) PMID:14681479
- Cd248: (TS21, knock-in reporter) PMID:21402174
- Cd38: (TS22, RNA in situ) PMID:14681479
- Cd81: (TS22, RNA in situ) PMID:14681479
- Cdc14a (CDC14 cell division cycle 14A): (TS22, RNA in situ) PMID:14681479
- Cdca4: (TS21, RNA in situ) PMID:16546331; (TS23, RNA in situ) PMID:16546331; 1 more
- Cdca7: (TS22, RNA in situ) PMID:14681479
- Cdh1: (TS20, immunohistochemistry) PMID:21167960; (TS22, RNA in situ) PMID:14681479
- Cdh10: (TS23, RNA in situ) PMID:21267068
- Cdh11: (TS27, RNA in situ) PMID:17278136
- Cdh2: (TS22, RNA in situ) PMID:14681479
- Cdh20: (TS22, RNA in situ) PMID:14681479
- Cdh3 (cadherin 3): (TS22, RNA in situ) PMID:14681479
- Cdh4: (TS22, RNA in situ) PMID:14681479
- Cdh8: (TS23, RNA in situ) PMID:21267068
- Cdk1: (TS22, RNA in situ) PMID:14681479
- Cdk11b: (TS22, RNA in situ) PMID:14681479
- Cdk14: (TS22, RNA in situ) PMID:14681479
- Cdk4: (TS22, RNA in situ) PMID:14681479
- Cdk5: (TS22, RNA in situ) PMID:14681479
- Cdk5r1 (cyclin dependent kinase 5, regulatory subunit 1): (TS22, RNA in situ) PMID:14681479
- Cdkn1a: (TS22, RNA in situ) PMID:14681479
- Cdkn1c: (TS22, RNA in situ) PMID:14681479; (TS21, immunohistochemistry) PMID:11677056
- Cds1: (TS22, RNA in situ) PMID:14681479
- Ceacam1 (CEA cell adhesion molecule 1): (TS17, immunohistochemistry) PMID:8896983
- Cebpb: (TS22, RNA in situ) PMID:14681479
- Cemip2: (TS22, RNA in situ) PMID:14681479
- Cept1: (TS22, RNA in situ) PMID:14681479
- Cerk: (TS22, RNA in situ) PMID:14681479
- Ces1c: (TS22, RNA in situ) PMID:14681479
- Ces1d: (TS22, RNA in situ) PMID:14681479
- Ces1e: (TS22, RNA in situ) PMID:14681479
- Ces2g: (TS22, RNA in situ) PMID:14681479
- Cfap410: (TS22, RNA in situ) PMID:14681479
- Chaf1b: (TS22, RNA in situ) PMID:14681479
- Chd2: (TS22, RNA in situ) PMID:14681479
- Chdh: (TS22, RNA in situ) PMID:14681479
- Chkb: (TS22, RNA in situ) PMID:14681479
- Chrd: (TS22, RNA in situ) PMID:14681479
- Chrm3: (TS22, RNA in situ) PMID:14681479
- Chrnb2: (TS22, RNA in situ) PMID:14681479
- Chst15: (TS22, RNA in situ) PMID:14681479
- Cited2 (Cbp/p300-interacting transactivator, with Glu/Asp-rich carboxy-terminal domain, 2): (TS22, RNA in situ) PMID:14681479
- Ckb (creatine kinase, brain): (TS22, RNA in situ) PMID:14681479
- Ckm: (TS22, RNA in situ) PMID:14681479
- Ckmt1: (TS22, RNA in situ) PMID:14681479
- Cldn17: (TS15, RNA in situ) PMID:12466855
- Cldn8: (TS22, RNA in situ) PMID:14681479
- Clmn: (TS23, RNA in situ) PMID:21267068
- Clu: (TS22, RNA in situ) PMID:14681479
- Clybl (citrate lyase beta like): (TS22, RNA in situ) PMID:14681479
- Cmas: (TS22, RNA in situ) PMID:14681479
- Cmpk1: (TS22, RNA in situ) PMID:14681479
- Cndp1: (TS22, RNA in situ) PMID:14681479
- Cnih1 (cornichon family AMPA receptor auxiliary protein 1): (TS22, RNA in situ) PMID:14681479
- Cnih2: (TS22, RNA in situ) PMID:14681479
- Cnot1: (TS22, RNA in situ) PMID:14681479
- Cnot6 (CCR4-NOT transcription complex, subunit 6): (TS22, RNA in situ) PMID:14681479
- Cnr1: (TS22, RNA in situ) PMID:14681479
- Cntn1: (TS22, RNA in situ) PMID:14681479
- Coasy: (TS22, RNA in situ) PMID:14681479
- Col18a1: (TS22, RNA in situ) PMID:14681479
- Col2a1: (TS20, immunohistochemistry) PMID:1879364; (TS21, RNA in situ) PMID:32800757
- Col6a1: (TS22, RNA in situ) PMID:14681479
- Comt: (TS22, RNA in situ) PMID:14681479
- Copg1 (coatomer protein complex, subunit gamma 1): (TS22, RNA in situ) PMID:14681479
- Cops2: (TS22, RNA in situ) PMID:14681479
- Cox4i1: (TS22, RNA in situ) PMID:14681479
- Cox5a: (TS22, RNA in situ) PMID:14681479
- Cox6a1: (TS22, RNA in situ) PMID:14681479
- Cox6b1: (TS22, RNA in situ) PMID:14681479
- Cox6c: (TS22, RNA in situ) PMID:14681479
- Cox7c: (TS22, RNA in situ) PMID:14681479
- Cox8a: (TS22, RNA in situ) PMID:14681479
- Coxfa4: (TS22, RNA in situ) PMID:14681479
- Coxfa4l2: (TS22, RNA in situ) PMID:14681479
- Cp: (TS22, RNA in situ) PMID:14681479
- Cpd: (TS22, RNA in situ) PMID:14681479
- Cpe: (TS22, RNA in situ) PMID:14681479
- Cpne5: (TS21, RNA in situ) PMID:18614158
- Cpt1a: (TS22, RNA in situ) PMID:14681479
- Cpt2: (TS22, RNA in situ) PMID:14681479
- Cpxm1: (TS24, RNA in situ) PMID:10073577; (TS21, RNA in situ) PMID:10073577
- Crabp1 (cellular retinoic acid binding protein I): (TS22, RNA in situ) PMID:14681479; (TS21, RNA in situ) PMID:1333403
- Crat: (TS22, RNA in situ) PMID:14681479
- Crb1: (TS22, RNA in situ) PMID:14681479
- Crim1 (cysteine rich transmembrane BMP regulator 1): (TS21, RNA in situ) PMID:10642437
- Crls1: (TS22, RNA in situ) PMID:14681479
- Cry2: (TS22, RNA in situ) PMID:14681479
- Cryl1: (TS22, RNA in situ) PMID:14681479
- Cryzl1: (TS22, RNA in situ) PMID:14681479
- Cs: (TS22, RNA in situ) PMID:14681479
- Csgalnact1: (TS22, RNA in situ) PMID:14681479
- Csl (citrate synthase like): (TS22, RNA in situ) PMID:14681479
- Csnk2a1: (TS22, RNA in situ) PMID:14681479
- Csnk2a2: (TS22, RNA in situ) PMID:14681479
- Csrp1: (TS22, RNA in situ) PMID:14681479
- Cstb: (TS22, RNA in situ) PMID:14681479
- Ctnna1: (TS22, RNA in situ) PMID:14681479
- Ctnna2: (TS22, RNA in situ) PMID:14681479
- Ctnnb1: (TS22, RNA in situ) PMID:14681479
- Ctps1: (TS22, RNA in situ) PMID:14681479
- Ctps2: (TS22, RNA in situ) PMID:14681479
- Ctsk (cathepsin K): (TS28, northern) PMID:8814310
- Cux1: (TS22, RNA in situ) PMID:14681479
- Cyb5r1 (cytochrome b5 reductase 1): (TS22, RNA in situ) PMID:14681479
- Cyp1b1: (TS22, RNA in situ) PMID:14681479
- Cyp26b1: (TS22, RNA in situ) PMID:11744378; (TS22, RNA in situ) PMID:14681479
- Cyp2a4: (TS22, RNA in situ) PMID:14681479
- Cyp2a5: (TS22, RNA in situ) PMID:14681479
- Cyp2f2: (TS22, RNA in situ) PMID:14681479
- Cyp2j6: (TS22, RNA in situ) PMID:14681479
- Cyp39a1: (TS22, RNA in situ) PMID:14681479
- Cyp4a12a: (TS22, RNA in situ) PMID:14681479
- Cyp4a12b: (TS22, RNA in situ) PMID:14681479
- Cyp4f13: (TS22, RNA in situ) PMID:14681479
- Cyp7b1: (TS22, RNA in situ) PMID:14681479
- D16Ertd472e: (TS22, RNA in situ) PMID:14681479
- Dach1: (TS15, immunohistochemistry) PMID:16024294
- Dars1: (TS22, RNA in situ) PMID:14681479
- Dars2: (TS22, RNA in situ) PMID:14681479
- Dazap1 (DAZ associated protein 1): (TS22, RNA in situ) PMID:14681479
- Dbt (dihydrolipoamide branched chain transacylase E2): (TS22, RNA in situ) PMID:14681479
- Dck: (TS22, RNA in situ) PMID:14681479
- Dclk2: (TS22, RNA in situ) PMID:14681479
- Dcn: (TS22, RNA in situ) PMID:14681479
- Ddah2: (TS22, RNA in situ) PMID:14681479
- Ddc: (TS22, RNA in situ) PMID:14681479
- Ddit3: (TS22, RNA in situ) PMID:14681479
- Ddo: (TS22, RNA in situ) PMID:14681479
- Ddx3x (DEAD box helicase 3, X-linked): (TS22, RNA in situ) PMID:14681479
- Ddx5: (TS22, RNA in situ) PMID:14681479
- Derl3: (TS25, RT-PCR) PMID:11422294; (TS23, knock-in reporter) PMID:11422294; 2 more
- Dgat2: (TS22, RNA in situ) PMID:14681479
- Dgka: (TS22, RNA in situ) PMID:14681479
- Dgkg: (TS22, RNA in situ) PMID:14681479
- Dhcr24: (TS22, RNA in situ) PMID:14681479
- Dicer1 (dicer 1, ribonuclease type III): (TS22, RNA in situ) PMID:14681479
- Dio3: (TS22, RNA in situ) PMID:14681479
- Dkk2: (TS20, RNA in situ) PMID:10495270
- Dkk3: (TS20, RNA in situ) PMID:10495270; (TS22, RNA in situ) PMID:14681479
- Dkk4: (TS22, RNA in situ) PMID:14681479
- Dld: (TS22, RNA in situ) PMID:14681479
- Dll1: (TS22, RNA in situ) PMID:14681479
- Dlst: (TS22, RNA in situ) PMID:14681479
- Dlx1 (distal-less homeobox 1): (TS22, RNA in situ) PMID:14681479
- Dlx2: (TS22, immunohistochemistry) PMID:7965042; (TS20, RNA in situ) PMID:7893603; 1 more
- Dlx3: (TS22, RNA in situ) PMID:14681479
- Dlx5: (TS22, RNA in situ) PMID:14681479
- Dlx6: (TS22, RNA in situ) PMID:14681479
- Dmbx1: (TS22, RNA in situ) PMID:14681479; (TS19, RNA in situ) PMID:12111214
- Dmkn: (TS22, RNA in situ) PMID:17330888
- Dmrt3 (doublesex and mab-3 related transcription factor 3): (TS22, RNA in situ) PMID:14681479
- Dnajc16: (TS22, RNA in situ) PMID:14681479
- Dnm3os: (TS19, RNA in situ) PMID:15885504
- Dnmt3l (DNA methyltransferase 3-like): (TS22, RNA in situ) PMID:14681479
- Dpf2 (double PHD fingers 2): (TS22, RNA in situ) PMID:14681479
- Dpm1: (TS22, RNA in situ) PMID:14681479
- Dpp6: (TS22, RNA in situ) PMID:20817268
- Dpysl2: (TS22, RNA in situ) PMID:14681479
- Dpysl3: (TS22, RNA in situ) PMID:14681479
- Dpysl4: (TS22, RNA in situ) PMID:14681479
- Drd1: (TS22, RNA in situ) PMID:14681479
- Drd2: (TS22, RNA in situ) PMID:14681479
- Dscam: (TS20, RNA in situ) PMID:11237714
- Dtna: (TS23, immunohistochemistry) PMID:15261837
- Dtx1: (TS22, RNA in situ) PMID:14681479
- Dusp1: (TS22, RNA in situ) PMID:14681479
- Dusp10: (TS22, RNA in situ) PMID:14681479
- Dusp14: (TS22, RNA in situ) PMID:14681479
- Dusp16: (TS22, RNA in situ) PMID:14681479
- Dusp22 (dual specificity phosphatase 22): (TS22, RNA in situ) PMID:14681479
- Dusp6: (TS20, RNA in situ) PMID:12128234
- E2f3: (TS22, RNA in situ) PMID:14681479
- E2f4: (TS22, RNA in situ) PMID:14681479
- E2f6: (TS22, RNA in situ) PMID:14681479
- E4f1: (TS22, RNA in situ) PMID:14681479
- Ebf1: (TS22, RNA in situ) PMID:14681479; (TS18, immunohistochemistry) PMID:8756438; 1 more
- Echs1: (TS22, RNA in situ) PMID:14681479
- Eci2: (TS22, RNA in situ) PMID:14681479
- Efna1: (TS17, RNA in situ) PMID:16466970; (TS22, RNA in situ) PMID:14681479
- Efna3: (TS22, RNA in situ) PMID:14681479
- Efna5: (TS22, RNA in situ) PMID:14681479
- Ehhadh (enoyl-Coenzyme A, hydratase/3-hydroxyacyl Coenzyme A dehydrogenase): (TS22, RNA in situ) PMID:14681479
- Ehmt2: (TS22, RNA in situ) PMID:14681479
- Elf1: (TS22, RNA in situ) PMID:14681479
- Elf2: (TS22, RNA in situ) PMID:14681479
- Elf4 (E74 like ETS transcription factor 4): (TS22, RNA in situ) PMID:14681479
- Elk3: (TS24, RNA in situ) PMID:11287193
- Elovl2: (TS22, RNA in situ) PMID:14681479
- Elovl6: (TS22, RNA in situ) PMID:14681479
- En1: (TS22, RNA in situ) PMID:14681479
- Enc1: (TS22, RNA in situ) PMID:14681479
- Eno1: (TS22, RNA in situ) PMID:14681479
- Eno2: (TS22, RNA in situ) PMID:14681479
- Eno3: (TS22, RNA in situ) PMID:14681479
- Enpp1: (TS22, RNA in situ) PMID:14681479
- Entpd3: (TS22, RNA in situ) PMID:14681479
- Entpd4: (TS22, RNA in situ) PMID:14681479
- Entpd5: (TS22, RNA in situ) PMID:14681479
- Entpd6: (TS22, RNA in situ) PMID:14681479
- Epcam: (TS22, RNA in situ) PMID:14681479
- Epha2: (TS20, knock-in reporter) PMID:11287184
- Epha3: (TS19, RNA in situ) PMID:15788771; (TS22, RNA in situ) PMID:14681479
- Epha4: (TS23, RNA in situ) PMID:7609620; (TS22, RNA in situ) PMID:14681479; 1 more
- Epha5 (Eph receptor A5): (TS19, RNA in situ) PMID:15788771
- Epha7: (TS23, RNA in situ) PMID:8541219; (TS21, RNA in situ) PMID:8541219; 2 more
- Ephb2: (TS22, RNA in situ) PMID:14681479
- Ephb6: (TS22, RNA in situ) PMID:14681479
- Ephx1: (TS22, RNA in situ) PMID:14681479
- Eps15: (TS20, immunohistochemistry) PMID:10906484; (TS22, immunohistochemistry) PMID:10906484
- Eps15l1: (TS20, immunohistochemistry) PMID:10906484; (TS22, immunohistochemistry) PMID:10906484
- Eps8l3: (TS22, RNA in situ) PMID:14681479
- Erg: (TS21, RNA in situ) PMID:10704859
- Erh: (TS22, RNA in situ) PMID:14681479
- Esco2: (TS22, RNA in situ) PMID:14681479
- Esd: (TS22, RNA in situ) PMID:14681479
- Esr1: (TS23, RNA in situ) PMID:9256346; (TS22, RNA in situ) PMID:14681479
- Etfa: (TS22, RNA in situ) PMID:14681479
- Ets1: (TS22, RNA in situ) PMID:14681479
- Etv1: (TS23, RNA in situ) PMID:9285689
- Etv4: (TS14, RNA in situ) PMID:11578874; (TS23, RNA in situ) PMID:9285689
- Etv5: (TS23, RNA in situ) PMID:9285689
- Etv6: (TS22, RNA in situ) PMID:14681479
- Eva1c (eva-1 homolog C): (TS22, RNA in situ) PMID:14681479
- Evc (EvC ciliary complex subunit 1): (TS23, immunohistochemistry) PMID:19251731; (TS23, RNA in situ) PMID:19251731
- Evc2: (TS23, knock-in reporter) PMID:27164562; (TS23, RNA in situ) PMID:19251731; 1 more
- Extl1: (TS22, RNA in situ) PMID:14681479
- Extl3: (TS22, RNA in situ) PMID:14681479
- Eya1: (TS15, immunohistochemistry) PMID:16024294; (TS20, RNA in situ) PMID:9006082
- Eya2: (TS15, knock-in reporter) PMID:33715274; (TS17, knock-in reporter) PMID:33715274; 1 more
- Eya4: (TS20, RNA in situ) PMID:9887327
- Ezr: (TS22, RNA in situ) PMID:14681479
- Fabp7: (TS22, immunohistochemistry) PMID:31355196
